# acyl-CoA metabolic process (GO:0006637)

Organism: Caenorhabditis elegans
Source: WormEnrichr library GO Biological Process GeneRIF Predicted zscore
Set type: genes predicted for the term from their co-expression with genes already linked to it

Genes (200):
acox-1.4, irg-7, dct-6, pmp-2, ctsa-2, csq-1, C31H5.6, gba-1, acs-22, Y32F6A.4, maoc-1, elo-2, pxmp-4, sptl-1, C05D2.8, pfas-1, F56F10.1, ugt-17, T21C9.6, nkb-3, srdh-1, kola-2, fat-2, bas-1, maph-1.1,
hum-8, daf-22, fat-4, C14H10.3, clec-186, pcp-3, cept-1, pmp-4, alh-3, acs-5, hyl-2, dhcr-24, cnnm-2, ptr-14, dhs-2, pgm-2, bar-1, catp-7, B0303.11, mdh-1, hpo-6, xdh-1, best-14, cgr-1, tdo-2,
spig-11, ptr-21, acs-7, scav-1, vha-16, F58A6.1, dpyd-1, lys-8, nhr-80, pgp-3, lec-5, gob-1, cest-33, gcst-1, mxl-3, mans-2, mct-3, nep-22, acox-1.6, clec-160, F46H5.7, ugt-58, act-5, F38B6.4, ptr-24,
nspg-13, F09B12.3, R07E3.1, vha-15, gta-1, Y38F2AR.12, ctl-2, asp-5, gpdh-2, Y43F8C.13, strt-10, vha-11, oac-46, plc-2, smd-1, aagr-2, kola-5, ads-1, acox-3, fat-6, haf-9, AC3.5, inx-16, T02C5.1, dsc-4,
pbo-4, oatr-1, vha-20, pck-2, cdr-6, lbp-6, ptr-13, pcp-2, hir-1, Y73B6BL.31, hpd-1, adt-2, alh-12, cpz-2, far-8, klf-1, nhr-27, fard-1, ctl-1, hpo-34, tyr-6, ivns-1, dec-7, T10B5.7, tre-4,
ZK1320.3, adk-1, gpd-2, dhs-28, cest-31, acl-7, fshr-1, F35C8.5, F42G2.2, elo-1, nrfl-1, glt-1, prx-13, nspg-7.1, tyr-4, bgal-2, ampd-1, smp-2, dgat-2, pmt-1, bcat-1, B0395.3, Y46D2A.2, Y43C5A.2, mua-6,
vha-6, zmp-4, kynu-1, ctsa-3.1, ttm-2, acs-14, hrg-11.3, C23H3.2, R09H10.5, acds-10, ttr-18, cest-25, F17C11.12, Y54F10AM.8, cyp-43A1, pacs-1, atic-1, Y7A5A.1, C18B2.5, gei-1, C52D10.3, exc-15, F36A2.3, ceeh-2, dhs-3,
C05D12.3, alh-4, T28F3.8, hacl-1, F07A11.4, F55H12.3, rskn-2, ges-1, itx-1, atn-1, gas-1, aagr-1, cyp-25A2, cpt-2, pcp-1, zipt-2.1, ipla-7, lonp-2, haf-4, apy-1, eppl-1, gcp-2.1, tmem-135, math-26, got-1.2
